GO term: proton channel activity
Species: Mus musculus
Database: Gene Ontology annotations
Description: Enables the facilitated diffusion of a hydrogen ion (by an energy-independent process) involving passage through a transmembrane aqueous pore or channel without evidence for a carrier-mediated mechanism.
Identifier: GO:0015252
Synonyms: hydrogen ion channel activity
Parent terms: is a monoatomic cation channel activity; is a proton transmembrane transporter activity
Child terms with annotated genes: voltage-gated proton channel activity (1); proton-transporting ATP synthase activity, rotational mechanism (15)
Aspect: molecular function
Evidence codes: IBA biological aspect of ancestor; IDA direct assay; IEA electronic annotation; ISO sequence orthology; ISS sequence or structural similarity; TAS traceable author statement

Genes annotated directly (10):
- Otop2 (otopetrin 2): enables, IDA PMID:29371428; IEA; IBA
- Atp5mc1 (ATP synthase membrane subunit c locus 1): enables, ISS; ISO
- Slc7a11 (solute carrier family 7 (cationic amino acid transporter, y+ system), member 11): enables, ISS; IEA; ISO
- Otop1 (otopetrin 1): enables, IDA PMID:29371428; TAS; IEA; IBA; 1 more
- Tmem175 (transmembrane protein 175): enables, IEA; ISS; ISO
- mt-Atp6 (ATP synthase 6, mitochondrial): enables, ISS; IEA; ISO
- Asic5 (acid-sensing ion channel family member 5): enables, IDA PMID:20656685
- Sting1 (stimulator of interferon response cGAMP interactor 1): enables, IDA (part of negative regulation of TORC1 signaling; part of positive regulation of lysosome organization) PMID:40185098; ISS; IEA; ISO
- Slc4a11 (solute carrier family 4, sodium bicarbonate transporter-like, member 11): enables, IEA; ISO
- Otop3 (otopetrin 3): enables, IDA PMID:29371428; IEA; IBA

Further genes annotated to more specific terms (15):
- Atp5f1b (ATP synthase F1 subunit beta)
- Atp5f1c (ATP synthase F1 subunit gamma)
- Atp5pd (ATP synthase peripheral stalk subunit d)
- Atp5pf (ATP synthase peripheral stalk subunit F6)
- Atp5f1e (ATP synthase F1 subunit epsilon)
- Atg5lrt (ATP synthase, H+ transporting, mitochondrial F0 complex, subunit G, retrotransposed)
- Atp5mf (ATP synthase membrane subunit f)
- Atp5f1a (ATP synthase F1 subunit alpha)
- Atp5po (ATP synthase peripheral stalk subunit OSCP)
- Hvcn1 (hydrogen voltage-gated channel 1)
- mt-Atp8 (ATP synthase 8, mitochondrial)
- Atp5pb (ATP synthase peripheral stalk-membrane subunit b)
- Atp5mg (ATP synthase membrane subunit g)
- Atp5me (ATP synthase membrane subunit e)
- Atp5f1d (ATP synthase F1 subunit delta)
